ZNF233 (zinc finger protein 233)
Homo sapiens, ChEA3 tissue library, upper GI

Content: genes co-expressed with the factor in samples of this tissue

Co-expressed genes (300):
KMO, LRRC63, ANKRD30B, EFCAB12, RP11-364M6.1, KIF9, PABPC1P12, COX6C, EPHA8, BORCS8, CIMIP2C, PDE6D, DASS-23B5.1, CEACAMP10, HENMT1, HNRNPKP3, CCP110, SIRT5, ATP5F1E, SLC51A, CD300E, LECT2, ARL4C, RP1-152L7.5, MINDY2,
TRIM54, PMP2, STEAP2, TSSC2, SDSL, SLC10A5, POU2AF1, CDH12, KCNJ5, AC019109.1, SLCO1A2, EIF1AD, HLA-F, ENTPD1, LL0XNC01-131B10.2, SIGLEC10, SLC52A1, CFAP46, FUT2, OR7A17, SBK1, LYPD6B, RPL21P6, MBNL3, SEM1,
COX7A2, TUBGCP2, ACP7, ALG2, OR7E36P, RFX8, HTN3, CABP7, KCNJ6, RP11-467J12.4, MASP1, FBXL2, BBS5, MTERF1, TAC4, TSPAN13, HES6, RBKS, GJB4, RASA4B, HOXD3, NMNAT2, RPS6KA6, SLC25A1, HINT1,
RP11-492I2.1, DBP, MGC2752, SYT9, CALML4, KIAA0319, SLC4A1AP, NAIF1, MAGEB16, CEP20, SPA17, HTR3B, HLA-V, MTFR1, HOMER1, RSU1, MT-ATP8, CFAP97D1, TUNAR, ARMH1, VPS37C, TMEM108, WDR93, RP11-343H5.4, NUPR1,
RP11-374M1.10, RPS23P8, PTTG3P, RPS24P7, FAM90A18, FAM90A19, FAM90A3, FAM90A16, FAM90A9, RP11-751K21.1, VN1R12P, FAM90A14, FAM90A5, CYP2B6, NIPSNAP3A, FAM90A15, ELOC, CICP9, CETN2, TSHB, CTB-85P21.1, AP000949.1, CUBNP2, EID3, INSM2,
STRADBP1, ANKLE1, GLIPR1L1, CCDC170, RP11-613C6.4, PRELID3B, TNR, NOL3, OR8B6P, ABLIM3, CD28, NDUFB10, CFAP221, LYARP1, GRAMD4P3, DCAF8L2, SNX31, MTND5P10, TSG101, GFRAL, OR7E94P, HNRNPA1P2, WEE1, FEZ1, PKNOX2,
SPTA1, NME7, GLRA3, MTCO3P12, CA5B, ZNF620, BARX2, AP1M1, NUDT10, CYTH2, ZMAT5, CEND1, CEP63, RP11-356M20.2, RHOXF2, BTBD19, CTNNBL1, OR7E162P, TCTN1, PCDH15, CHD9, MUC12, EIF5AL1, MMGT1, NAPG,
SYN2, ARHGAP22, POMZP3, GABARAP, HSD17B13, SATB1, TLR3, CNPY2, ZNF347, GAD2, DMRTA1, GABRA2, PIPSL, TMCO5B, CISD1, YIF1B, RP11-12A20.7, RPL37P6, RAB3IP, SEC14L4, IL17RE, IFNW1, BRD3, CTSLP8, AKAP14,
RP11-383G10.3, P4HA2, RP11-166J5.1, DCXR, MZT2B, SLC10A4, RP11-128B16.5, EAPP, SSX3, ENPP5, TEKT1, CARD10, TRPM1, CATSPERQ, BLOC1S1, CSTF1, TCAM1P, RPL39P5, PTPRT, TMEM255A, LHFPL3, MTERF2, SEC14L5, CSMD1, INS-IGF2,
CRYZL1, SYT7, SLC9A4, MT-ND2, ACTL6B, ASAH2, ANKRD26P3, AC093106.4, TCEANC2, PATL2, SVOP, FAR2P2, ZNF493, CDK5R1, CACNG8, CD180, CBY2, PDP2, ZNF480, SLC35G1, RP4-581O6.1, LSAMP, FLRT2, RP1-130L23.1, BRF2,
RP11-364B14.3, SYT6, CALM2, ZNF728, PDE9A, SHISA9, CCDC141, SIM1, MTND2P8, CTC-454I21.3, CLEC7A, PRKACB, TTLL9, LARP6, MROH9, RP11-511H9.3, RP6-159A1.2, CYP1A2, ARMCX7P, STAP1, PACRGL, XKR4, NOVA1, OLIG2, CENPBD2P,
RRP9, NPY6RP, RP11-766F14.2, RP11-504P24.3, GPR22, RAB6C, RP11-977G19.10, MT-ND6, PAX1, NGLY1, EID1, RIMS3, CIMIP1, AC008565.1, HACD1, MAP1LC3C, RP11-163O19.16, MTATP6P1, MYT1, SPTLC3, MT-ND1, CRACD, RBMY2FP, RP11-490K7.1, RPL12P38
